Organism: Rattus norvegicus
Source: Gene Ontology annotations
Aspect: molecular function
Evidence codes: ISO sequence orthology

Genes annotated directly (3):
- Cyp2c6 (cytochrome P450, family 2, subfamily C, polypeptide 6): enables, ISO
- Cyp2c6v1l1 (cytochrome P450, family 2, subfamily C, polypeptide 6, variant 1 like 1): enables, ISO
- LOC134485234 (cytochrome P450 2C6-like): enables, ISO

GO term: (R)-limonene 6-monooxygenase activity
Catalysis of the reaction: (4R)-limonene + O2 + reduced [NADPH--hemoprotein reductase] = (1R,5S)-carveol + H+ + H2O + oxidized [NADPH--hemoprotein reductase].
Identifier: GO:0052741
Synonyms: (R)-limonene,NADPH:oxygen oxidoreductase (6-hydroxylating) activity
Parent terms: is a oxidoreductase activity, acting on paired donors, with incorporation or reduction of molecular oxygen, reduced flavin or flavoprotein as one donor, and incorporation of one atom of oxygen; is a limonene monooxygenase activity
